Organism: Homo sapiens
Source: Gene Ontology annotations
Aspect: biological process
Evidence codes: IBA biological aspect of ancestor; IDA direct assay; IEA electronic annotation; IMP mutant phenotype; ISS sequence or structural similarity

Genes annotated directly (17):
- CHEK1 (checkpoint kinase 1): involved in, IDA PMID:15665856
- KDM1A (lysine demethylase 1A): acts upstream of or within, IMP PMID:24217620
- PPP4C (protein phosphatase 4 catalytic subunit): involved in, IMP PMID:20154705
- PPP4R2 (protein phosphatase 4 regulatory subunit 2): involved in, IMP PMID:20154705
- RAD51 (RAD51 recombinase): involved in, IDA PMID:23754376
- RAD51AP1 (RAD51 associated protein 1): involved in, IDA PMID:23754376
- RPA2 (replication protein A2): involved in, IMP PMID:20154705
- RTEL1 (regulator of telomere elongation helicase 1): involved in, IMP PMID:18957201; IBA; IEA
- SETD2 (SET domain containing 2, histone lysine methyltransferase): involved in, IDA PMID:24843002
- SHLD2 (shieldin complex subunit 2): involved in, IBA
- SHLD3 (shieldin complex subunit 3): involved in, IEA
- SIRT6 (sirtuin 6): involved in, IDA PMID:19135889; IDA PMID:22753495
- SPIDR (scaffold protein involved in DNA repair): involved in, IDA PMID:23754376
- TERF2IP (TERF2 interacting protein): involved in, ISS; IEA
- TEX15 (testis expressed 15, meiosis and synapsis associated): involved in, IEA; IBA
- USP51 (ubiquitin specific peptidase 51): involved in, IMP PMID:27083998
- ZNF365 (zinc finger protein 365): involved in, IMP PMID:23966166; IBA

Further genes annotated to more specific terms (66):
RUVBL2, FANCB, ARID2, FUS, RIF1, YEATS4, MAGEF1, MORF4L1, MRGBP, UCHL3, WDR48, PIAS4, SHLD1, KAT5, C1QBP, UBQLN4, FBH1, RNF126, TIMELESS, KLHL15, KMT5A, DMAP1, ACTB, ERCC6, ING3,
SMCHD1, RADX, KHDC3L, CSNK2A1, POLQ, VPS72, CGAS, WRAP53, PLK1, FIGNL1, PRMT1, RNF8, MBTD1, HELQ, TRRAP, ACTL6A, SENP3, EP400, MRNIP, BRD8, SKP2, CREBBP, TP53BP1, OOEP, ABL1,
RUVBL1, MAD2L2, HDGFL2, FIRRM, ATM, PARP1, WAS, PARPBP, MEAF6, PELI1, EPC2, ACTR2, MORF4L2, EPC1, HELB, NBN

GO term: regulation of double-strand break repair via homologous recombination
Any process that modulates the frequency, rate or extent of the error-free repair of a double-strand break in DNA in which the broken DNA molecule is repaired using homologous sequences.
Identifier: GO:0010569
Parent terms: is a regulation of DNA recombination; is a regulation of double-strand break repair
Regulates: regulates double-strand break repair via homologous recombination
Child terms with annotated genes: positive regulation of double-strand break repair via homologous recombination (45); negative regulation of double-strand break repair via homologous recombination (26)
